Organism: Pseudomonas aeruginosa PAO1
Source: Gene Ontology annotations
Aspect: biological process
Evidence codes: IBA biological aspect of ancestor; IEA electronic annotation

Genes annotated directly (3):
- clpA (ATP-binding protease component ClpA): involved in, IEA
- hslU (ATP-dependent protease ATP-binding subunit HslU): involved in, IEA
- tig (trigger factor): involved in, IBA

GO term: protein unfolding
The process of assisting in the disassembly of non-covalent linkages in a protein or protein aggregate, often where the proteins are in a non-functional or denatured state.
Identifier: GO:0043335
Parent terms: is a cellular process
